Organism: Arabidopsis thaliana
Source: AGRIS AtRegNet

Confirmed direct targets, activated, PMID 15319476 (1):
- ERD3 (S-adenosyl-L-methionine-dependent methyltransferases superfamily protein)

Unconfirmed direct targets, activated (1):
- BGLU11 (beta glucosidase 11)

Transcription factor: RD26 (AT4G27410)
